# ZNF444

Organism: Homo sapiens
Source: miEAA, NPInter mature

microRNAs (9):
hsa-miR-101-3p, hsa-miR-128-3p, hsa-miR-1322, hsa-miR-138-2-3p, hsa-miR-3164, hsa-miR-4290, hsa-miR-4299, hsa-miR-486-3p, hsa-miR-532-3p
